Organism: Homo sapiens
Source: ChEA3 tissue library, adipose
Content: genes co-expressed with the factor in samples of this tissue

Co-expressed genes (300):
UFSP1, SARS2, SLC25A11, NUDT16L1, ISOC2, DOLPP1, RPS2P32, VPS37D, DDX28, POLD2, BORCS6, UQCC4, HACL2, TST, ZNF837, TIMM13, DDX49, LSM4, RPP25L, MRPL28, ECSIT, RAC3, ARMC6, ENDOG, TAF6L,
MRPL37, PIERCE1, SAC3D1, MRPS12, COMMD5, IZUMO4, MRPS18A, APRT, MTFP1, PARS2, TSFM, COA4, ADRM1, SLC25A1, TMEM177, NR2F6, PYCR3, PSMD3, C1orf53, ZBTB42, ITPA, C8orf82, CYC1, ABHD8, TLCD1,
TUFM, POMGNT1, MLF2, COPS7A, MRPL14, BCAT2, STK32C, PCYT2, ABHD14A, AC004967.7, CDK5, FPGS, POP7, ZNHIT2, URM1, ALDOA, RPUSD1, UBTD1, EXOSC4, DOLK, PAOX, COA3, COPE, ADISSP, TALDO1,
SHBG, MRM1, RP11-573D15.1, COQ9, RRP9, TIMM8B, FAHD1, UQCRQ, VPS25, TIMM22, TARBP2, TMEM141, SPHK2, HYAL3, CCDC51, GAMT, MRM3, PEX10, ESRRA, TSACC, MON1A, MRPL4, NDUFB11, TIMM17B, PRADC1,
DPP3, CCDC85B, NCLN, PSMC4, CCDC71, TMED1, TOMM5, HPS6, MRPS16, PHB1, TRAP1, ATG4D, DGCR6L, ANKRD24, FDX2, MPV17L2, ZNF787, TSEN34, HMGCL, EIPR1, ERI3, MCRIP2, MRPS34, FBXW9, ACADS,
SIRT4, RAB40C, TMEM129, NHLRC1, SLC66A1, ECE2, KPTN, C1orf50, NDUFS2, ZNF672, SLC39A3, COX10, CYB561D2, PSMB5, NECAB3, GJD3, B3GAT3, MPC2, APEH, DNAJA3, TMEM223, B3GALT6, CIAPIN1, PTRHD1, PGP,
RCC1L, SCO2, AC007325.4, JMJD7, FRMD8, DEAF1, SLC61A1, ANKRD9, LONP1, TWF2, JMJD4, PSMG3, SLX9, MAD2L1BP, VAX2, NSDHL, RPL26L1, LYPLA2, ADCK5, NUDT8, KCNK7, BLOC1S4, GEMIN7, B9D1, STX10,
GCAT, MRPL44, HSD17B10, SIL1, BOLA2B, SLC2A6, RPUSD2, MRPS18B, IFI27L1, UBL7, ACY1, SCAND1, ANTKMT, CDC34, RPP40, MPST, C1QBP, TSSC4, BBLN, NDUFV1, PTGES2, NCBP2AS2, APEX2, PHPT1, TIMM44,
CCDC167, NDUFC2, DMAC1, MVK, PDF, MUL1, LRRC47, BABAM1, FAM53A, ABCB8, PUF60, MACROD1, MRPL10, SPR, IMPDH1, FASTK, PINX1, SURF2, OXLD1, MRPS11, CCDC106, TMEM53, CINP, BSG, MPDU1,
SLC27A4, AP2S1, YIF1A, FLYWCH2, MLST8, SNAP47, TTLL12, CASTOR1, DDA1, PWWP2B, MRPL15, CHCHD2, BOLA1, TPGS1, NFS1, COX8A, UQCRC1, MDH2, UQCRFS1, SDHB, GCDH, PIN1, MCRS1, MAPK12, MRPS26,
FASTKD4, MBD3, MRPL38, EMC8, ENTR1, IDH3G, TMX2, ATPAF2, ELP5, SMPD2, YIF1B, DVL2, EBP, RTN4IP1, NFKBIL1, USP5, ASL, POMGNT2, RP5-994D16.12, GFUS, OGFR, ALG12, DDT, SCAMP3, PTDSS2,
HMOX2, BOLA2, GYS1, SLC38A12, GRHPR, MMAB, DCXR, TACO1, MAIP1, CLTA, TMEM187, DPH2, BRMS1, TOMM40L, DOHH, FAM174C, SIGMAR1, FNDC11, THAP11, MRPS24, CTU1, LARS2, OXSM, GRPEL1, TMEM161A

Transcription factor: NRL (neural retina leucine zipper)
